Organism: Mus musculus
Source: Alliance of Genome Resources disease annotations
Evidence codes: IEA electronic annotation

Associated genes (5):
- Cd40lg (CD40 ligand): marker via orthology, IEA based on CD40LG (Hsa)
- Vegfa (vascular endothelial growth factor A): marker via orthology, IEA based on VEGFA (Hsa)
- Cd8a (CD8 subunit alpha): marker via orthology, IEA based on CD8A (Hsa)
- H2-Ab1 (histocompatibility 2, class II antigen A, beta 1): implicated via orthology, IEA based on HLA-DQB1 (Hsa)
- Cd40 (CD40 antigen): marker via orthology, IEA based on CD40 (Hsa)

Further genes annotated to more specific terms (23):
Gstm2, Tnf, Gstm1, H2-Q2, Gstm3, H2-M3, H2-L, H2-D1, H2-Q7, Nfkbiz, H2-K1, H2-Q6, Clu, H2-Q4, H2-M10.4, H2-Q1, Gstm6, H2-T23, H2-M2, H2-Q8, H2-M10.1, H2-Q10, H2-M10.2

Disease: erythema multiforme
A skin disease that is a type of allergic reaction located in skin, which occurs in response to medications, infections, or illness.
Identifier: DOID:0050185
Parent terms: is a allergic disease; is a vesiculobullous skin disease; is a Erythema
Child terms with annotated genes: Stevens-Johnson syndrome (24)
